trans-2-enoyl-CoA reductase (NADPH) activity
Mus musculus, Gene Ontology annotations

Catalysis of the reaction: acyl-CoA + NADP+ = trans-2,3-dehydroacyl-CoA + NADPH + H+.

Identifier: GO:0019166
Parent terms: is a oxidoreductase activity, acting on the CH-CH group of donors, NAD or NADP as acceptor
Aspect: molecular function
Evidence codes: IBA biological aspect of ancestor; IEA electronic annotation; ISA sequence alignment; ISO sequence orthology; ISS sequence or structural similarity

Genes annotated directly (3):
- Tecr (trans-2,3-enoyl-CoA reductase): enables, IEA
- Decr2 (2-4-dienoyl-Coenzyme A reductase 2, peroxisomal): enables, IEA; ISO
- Pecr (peroxisomal trans-2-enoyl-CoA reductase): enables, IEA; ISS; IBA; ISO; 2 more
